rno-miR-29a-3p
Rattus norvegicus, miRDB v6.0

Method: targets predicted by MirTarget, scored from 50 to 100; a score above 80 is most likely real

Predicted targets, score 80 to 90 (75):
Abcb6, Adam19, Adamts10, Arf2, Arf5, Bmf, Bsnd, C9orf72, Carmil1, Ccnt2, Clock, Col1a1, Dot1l, Dpp3, Dpysl5, Elf2, Eml5, Fam167a, Fer, Fermt2, Gpcpd1, Gpr37, Gpx7, Hapstr1, Hdac4,
Hrk, Kif26b, Klf4, Lmx1a, Map4k4, Mcl1, Megf6, Mex3b, Morf4l2, Naa40, Nap1l3, Nav2, Nup160, Otub2, Palm, Pcsk5, Pgap2, Phc1, Plekhf2, Pom121l2, Psma3, Pxylp1, Rap1gds1, Rarb, Rere,
Rfx7, Rnd3, Serpinh1, Sidt1, Smpd3, Sp1, Stard8, Taf5, Tfeb, Tlcd3b, Tmem178b, Tmem183a, Tmtc3, Tnfrsf1a, Tnrc18, Tpm1, Trafd1, Trim63, Ubn1, Usp34, Ybx3, Ythdf1, Ythdf3, Zdhhc21, Zmym3

Predicted targets, score 90 to 100 (61):
- Adamts12 (ADAM metallopeptidase with thrombospondin type 1 motif, 12)
- Adamts7 (ADAM metallopeptidase with thrombospondin type 1 motif, 7)
- Adamts9 (ADAM metallopeptidase with thrombospondin type 1 motif, 9)
- Atp1b4 (ATPase Na+/K+ transporting family member beta 4)
- Bach2 (BACH transcriptional regulator 2)
- C1qtnf6 (C1q and TNF related 6)
- Chsy1 (chondroitin sulfate synthase 1)
- Cldn1 (claudin 1)
- Col11a1 (collagen type XI alpha 1 chain)
- Col15a1 (collagen type XV alpha 1 chain)
- Col3a1 (collagen type III alpha 1 chain)
- Col4a1 (collagen type IV alpha 1 chain)
- Col5a2 (collagen type V alpha 2 chain)
- Col5a3 (collagen type V alpha 3 chain)
- Col7a1 (collagen type VII alpha 1 chain)
- Col9a1 (collagen type IX alpha 1 chain)
- Commd2 (COMM domain containing 2)
- Dcun1d4 (defective in cullin neddylation 1 domain containing 4)
- Dio2 (iodothyronine deiodinase 2)
- Dnmt3a (DNA methyltransferase 3 alpha)
- Dolpp1 (dolichyldiphosphatase 1)
- Dusp2 (dual specificity phosphatase 2)
- Dynlt1 (dynein light chain Tctex-type 1)
- Eln (elastin)
- Eva1b (eva-1 homolog B)
- Fam193b (family with sequence similarity 193, member B)
- Foxj2 (forkhead box J2)
- Glis2 (GLIS family zinc finger 2)
- Grip1 (glutamate receptor interacting protein 1)
- Hbp1 (HMG-box transcription factor 1)
- Hormad1 (HORMA domain containing 1)
- Ifi30 (IFI30, lysosomal thiol reductase)
- Igf1 (insulin-like growth factor 1)
- Ireb2 (iron responsive element binding protein 2)
- Klhl28 (kelch-like family member 28)
- Kmt5c (lysine methyltransferase 5C)
- Lysmd1 (LysM domain containing 1)
- Mycn (MYCN proto-oncogene, bHLH transcription factor)
- Narf (nuclear prelamin A recognition factor)
- Nexmif (neurite extension and migration factor)
- Pcdha4 (protocadherin alpha 4)
- Pdik1l (PDLIM1 interacting kinase 1 like)
- Pmp22 (peripheral myelin protein 22)
- Ppic (peptidylprolyl isomerase C)
- Pxdn (peroxidasin)
- Rab30 (RAB30, member RAS oncogene family)
- Rev3l (REV3 like, DNA directed polymerase zeta catalytic subunit)
- Rnf19a (ring finger protein 19A, RBR E3 ubiquitin protein ligase)
- Rnf39 (ring finger protein 39)
- Sestd1 (SEC14 and spectrin domain containing 1)
- Sms (spermine synthase)
- Smtnl2 (smoothelin-like 2)
- Sparc (secreted protein acidic and cysteine rich)
- Tdg (thymine-DNA glycosylase)
- Traf4 (Tnf receptor associated factor 4)
- Vegfa (vascular endothelial growth factor A)
- Xkr7 (XK related 7)
- Zbtb5 (zinc finger and BTB domain containing 5)
- Zfp282 (zinc finger protein 282)
- Zfp346 (zinc finger protein 346)
- Zfp36l1 (zinc finger protein 36, C3H type-like 1)
